# Overriding Aorta

Organism: Homo sapiens
Source: Harmonizome dataset DisGeNET Gene-Disease Associations
Set type: disease
Association: gene-disease associations curated from genetic association studies
Measurement: genetic association by data aggregation from genome-wide association and other genetic association studies

An overriding aorta is a congenital heart defect where the aorta is positioned directly over a ventricular septal defect, instead of over the left ventricle. The result is that the aorta receives some blood from the right ventricle, which reduces the amount of oxygen in the blood. It is one of the four conditions of the Tetralogy of Fallot. The aortic root can be displaced toward the front (anteriorly) or directly above the septal defect, but it is always abnormally located to the right of the root of the pulmonary artery. The degree of override is quite variable, with 5-95% of the valve being connected to the right ventricle. (Human Phenotype Ontology, HP_0002623)

Genes (17):
RFC2 MEF2C TBL2 GTF2IRD1 FGFR2 NDUFB11 ELN LIMK1 HCCS NEK9 BAZ1B TGFB1 TGDS GTF2I COX7B CLIP2 PDE2A

Link: https://www.disgenet.org/browser/0/1/0/C0265886
